Organism: Homo sapiens
Source: miEAA, NPInter mature

microRNAs (1):
hsa-miR-193b-3p

microRNA set: TENM4
